Phenotype: decreased circulating triiodothyronine level
Species: Mus musculus
Database: Mouse Genome Informatics, Mammalian Phenotype annotations of single-gene genotypes
Description: reduced amount of a thyroid hormone present in the blood that regulates growth and development, controls some metabolic processes and body temperature, and negatively regulates secretion of thyrotropin by the pituitary gland
Identifier: MP:0005479
Synonyms: decreased circulating level of T3; decreased circulating level of triiodothyronine; reduced circulating triiodothyronine level
Parent terms: is a decreased circulating levels of thyroid hormone; is a decreased triiodothyronine level; is a abnormal circulating triiodothyronine level

Genes whose perturbation gives this phenotype (19):
- Arrdc3 (arrestin domain containing 3): Arrdc3<Gt(CSE151)Byg>/Arrdc3<Gt(CSE151)Byg> PMID:21982743
- Crym (crystallin, mu): Crym<tm1Sasu>/Crym<tm1Sasu> PMID:17264173
- Dio3 (deiodinase, iodothyronine type III): Dio3<tm1Stg>/Dio3<tm1Stg> PMID:16410833
- Edn2 (endothelin 2): Edn2<tm1Ywa>/Edn2<tm1Ywa> PMID:23676500
- Frk (fyn-related kinase): Frk<tm1Liu>/Frk<tm1Liu> PMID:12077350
- Ghr (growth hormone receptor): Ghr<tm1Jjk>/Ghr<tm1Jjk> PMID:11395925
- htd: htd/htd
- Igsf1 (immunoglobulin superfamily, member 1): Igsf1<tm1Zuk>/Y PMID:23143598
- Itprid2 (ITPR interacting domain containing 2): Itprid2<tm1Sawa>/Itprid2<tm1Sawa> PMID:19156225
- Med1 (mediator complex subunit 1): Med1<tm1Rgr>/Med1<+> PMID:10882104
- Ncor1 (nuclear receptor co-repressor 1): Ncor1<tm1.1Anh>/Ncor1<tm1.1Anh> PMID:21239618
- Pax8 (paired box 8): Pax8<tm1Pgr>/Pax8<tm1Pgr> PMID:14981357
- Slc26a7 (solute carrier family 26, member 7): Slc26a7<tm1Sole>/Slc26a7<tm1Sole> PMID:30333321
- Slc5a5 (solute carrier family 5 (sodium iodide symporter), member 5): Slc5a5<tm1d(KOMP)Wtsi>/Slc5a5<tm1d(KOMP)Wtsi> PMID:28706256
- Tg (thyroglobulin): Tg<cog>/Tg<cog> PMID:3803305
- Thra (thyroid hormone receptor alpha): Thra<tm2Ven>/Thra<tm2Ven> PMID:11731613; Thra<tm2Ven>/Thra<+> PMID:11731613
- Trhr (thyrotropin releasing hormone receptor): Trhr<tm1Bau>/Trhr<tm1Bau> PMID:25490146
- Tshr (thyroid stimulating hormone receptor): Tshr<tm1Rmar>/Tshr<tm1Rmar> PMID:12432094
- Ttr (transthyretin): Ttr<tm1Wsb>/Ttr<tm1Wsb> PMID:8384721; Ttr<tm1Kymm>/Ttr<tm1Kymm> PMID:19032346; Ttr<tm2(TTR)Kymm>/Ttr<+> PMID:19032346; 2 more
